# left ventricle (part 1 of 2)

Organism: Rattus norvegicus
Source: TISSUES (Jensen lab), experiments channel; confidence from 1 to 5
Aspect: BrendaTissueOBO

The ventricles are the two lower chambers of the heart. The left ventricle is the chamber that receives blood from the left atrium and pumps it out under high pressure to the body via the aorta.

Genes annotated directly: confidence 1, Cardiac proteome (6398):
RT1-A2, Eif4b, Mfap1a, Lsm1, Dhrs7, Pard3, Mrpl42, Erap1, Zc3h11a, Smim1, Gpn1, Ube2f, Pgap1, Gga3, Sh3glb2, Nppb, Aida, Pde6d, Sorbs2, C18h5orf63, Skp1, Lrrn1, Cdc37, Spon1, Mrs2,
Mbd3, Ppp2cb, Rnf113a1, Csk, Slc39a7, Pals2, Cfap36, Bnip3, Taok3, Mcfd2, Gpld1, Septin4, Golga3, Khdrbs1, Uevld, Brd3, Phf2, Gabarap, Anp32b, Cul9, Gosr2, Pycard, Scn4b, Eif3g, Ca4,
Tspan6, Rps27l3, Gpr108, Kras, Prune1, mt-Nd2, Homer1, Acaca, Rpl13a, Mospd1l1, Ric8a, LOC100910336, Cc2d1b, Kif3a, Cep68, Arl10, Nap1l4, Cpeb2, Slc2a4, Gpx8, Arl6ip1, Arhgap5, Txndc5, Fen1, Was,
Nt5c1a, Tbcb, Lrpap1, Dnal1, Elac2, Stk38, Acbd3, Zyx, Heatr3, Ciao2b, Nptn, Cad, Sema4b, Stau1, Atp2c1, Synpo2, Scpep1, Gnptg, Klhdc8b, Map2k6, Fdps, Rapgef1, Cdk13, Ankh, Vsnl1,
Akap12, Psip1, Cic, Tll1, Gabpa, Lrrc7, Mycbp2, Tk2, Arhgef7, Impa1, Tsnax, Stk38l, Aldh1a3, Nedd8, Clip2, Sirpa, Btnl9, Farsb, Lsg1, mt-Nd1, Psmc5, Stbd1, Gap43, Tp53rkb, Tmem41b,
Pank4, Lcp2, Nr2f6, Itih1, Nob1, Apcs, Mtm1, Phactr2, Pla2g2a, Plin5, Tsc2, Bin1, Drc9, Rnaseh2a, Ttc5, Lama5, Btaf1, Gpam, Thoc3, Ptprd, Camp, Ppp3cc, Evi5, Mast2, Amy1,
Crkl, Golga5, Vezt, Mcat, Elp2, Itga2b, Usp24, Gnaq, Qsox1, Cdc26, Mbd1, Ube2j2, Pbld1, Lsm3, Thoc2, Atpaf1, Inpp4a, Sephs1, Xpo1, Ankib1, Mrps12, Xiap, Mlh1, Cars2, Med4,
Dhx15, Arhgap25, Cpeb4, Acat2, Yipf2, Trappc5, Arid1a, Cdipt, Kdm1a, Tgfbr3, Snx33, H3c1-2, Prkab2, Hgsnat, Mrpl10, Arl2bp, Copz2, Fndc3a, Prpsap1, Rprd2, Irf9, Eif5, Crk, Mvk, Yipf6,
Cpt1a, Kbtbd2, Golga1, Aldoart2, Rasal2, Gnpnat1, Trip4, Myh9-2, Ptmal5, Snrpd2, H2bc9, Aplp2, Otud7b, Fdxr, Nploc4, Ap1s1, Gpr107, Mdn1, Wipf1, Atox1, Eva1a, Pou2f1, Them6, Larp1b, Habp4,
Mrpl37, Gng3, Pycr2, Hikeshi, Lyve1, Oxr1, LOC100911361, Bgn, Ttll12, Atat1, Txnip, Nexn, Tmed10, Rfesd, Nras, D3ZL40_RAT, Surf4, Rhoa, Ttc17, Snrk, Dnmbp, Nucb1, Mmp2, Apbb1ip, Tmem14c,
Cox18, Napa, Pkig, Ftsj3, Ndufaf1, Eif2d, Kcnq1, Nfic, Mthfd1-ps1, Cd14, Znf354b, Armc6, Dpf3, Stard5, Bcl2, Serinc1, Sirt5, Tkfc, Gpat4, S1pr2, Lpcat1, Cbx5, Paics, ENSRNOP00000066652, Alkbh1,
Spn, Nudt3, Erp29, Spetex2b, Dnlz, Grb14, Ap4s1, Hccs, Rpusd3, Cib1, Upp1, Dbr1, Lars2, Fkbp1b, Serpinb10, Armc1, Kcnip3, Cpsf7, Cdc37l1, Ap3m2, Smarcd3, Abcb4, Gpat3, Sharpin, Dtnb,
Faf2, Tmem205, Psmd10, Rbm17, Nmi, Bcat1, Rpl36, Trpc4ap, Pih1d1, Zfp148, Tiprl, Atxn2, Sin3a, Dcaf1, Timm21, Klc1, Mtor, Igkvl15, Tyk2, Creld1, Fcho2, Ppme1, Mcc, Rab23, Pogz,
Mcam, Nup50, Slc2a8, Sfxn3, Nfatc1, Gbp2, Tmem222, Dlg1, Alyref, Akap9, Emc10, Selenow-2, Heatr5b, Rtn1, Dhx30, Ncam2, Erc1, Dok7, Mthfd1, Coro1a, Adhfe1, Kif21a, Arl3, Dnajc11, Fmo1,
Tbk1, Dmap1, Rab22a, Trim33, Fam151b, Pml, Osbp2, Rnf2, Clcn3, Sesn1, Zdhhc5, Cyrib, Aldoc, Twf1, Hmgcl, Rps25, Foxj2, Rbm45, Saal1, Nck2, Tle3, Epha4, Lyrm2, Spryd4, Pde3a,
Cnn1, Cryzl1, Sgsh, Rel, Wars1, Pdzd7, Rhoj, Stag1, Plrg1, Morc3, Ap2a1, Cntn1, Mapkapk3, Dnaaf10, Glul, Yeats4, Pikfyve, Kctd12b, Ankrd17, Polr1b, Srsf4, C7h8orf82, F1LT30_RAT, Smpd1, Slc29a1,
Actr3, Dlgap4, Abhd14b, Mtrex, Sde2, Ei24, Myh7, Mrpl1, Vti1b, F1M663_RAT, Sec24d, Sun1, Dynlt3, Tmem186, Rilp, LOC102555086, Huwe1, Rac2, Dars1, Pdia5, Arl6ip5, Psmd7, Ndufv3-ps1, Msto1, Tinagl1,
Dcun1d1, Exoc4, LOC100911874, Igf1, Psmd9, Fth1, Pgm5, Rpa1, Tradd, Myh8, Ascc2, Tctn2, Tmem38b, G3V9J1_RAT, Arl6ip6, Mapk8, Rnf40, Fkbp5, Top2a, Filip1l, Acta1, Nudcd3, Mcm6, Gga1, Lmbrd2,
Syt1, Atp6v1c1, Cnn2, Ubap2, Rsu1, Klhl31, Fam120c, Pafah1b1, Accs, Stx7, Egln1, Sacs, Msh2, Q6TXE7_RAT, Ubxn2a, Fam234b, Bloc1s5, Akap11, Sult1c2al1, Aldh3a1, Tspan31, Ptar1, Ifit1, Lmbrd1, Ushbp1,
Eftud2, Apba3, Srrm1, Pea15, Hectd4, Pon1, Bles03, Bche, Rad54l2, Nek7, Upf2, Mmaa, Hspa12a, Hcfc2, Scrn1, Timm22, Parva, Pctp, Map4k5, Alad, Eng, Commd6, Vldlr, Dcakd, Fn1,
Lars1, Pfdn5, Arhgef17, Exoc3l4, Trappc9, Snx15, Kif1b, Mrpl48, Chl1, Svil, F11r, Or2r3, Rpl26, Prom1, Rnps1, F1M4R1_RAT, Ssna1, D4ACR1_RAT, Minpp1, Ipo4, Sult1c2, Etfbkmt, Uba5, Cep83, Zc3h4,
Cnot3, Syap1, Sycp2, Tomm5, Pfdn4, Rgp1, Hyi, Upf3b, RT1-Ba, Tango2, Map3k5, Rasgrp2, Cyp51, Snap91, Vps28, Postn, Trappc10, Scn5a, Fbl, Fastkd2, Sts, Pdia4, Tanc1, C4bpa, Abhd18,
Ggact, Asap1, Preb, Chmp4bl1, Dip2c, Slc6a6, Ylpm1, Ddx21, Llgl1, Rer1, Sdcbp, Mthfs, Rab11fip5, Tpd52l2, Sugp1, Dtd1, Dcun1d3, Actn3, Rtf2, Tmem131, Nat14, D4ADM5_RAT, Paxx, Ythdf2, Nop2,
Psme4, Otud4, Prelp, Lmo7, Stat1, Tmem175, Zfp511, Lrrc4b, F1LWK7_RAT, Arglu1, Capza1, Mta1, Glb1, Ist1, Ccdc141, Ddc, Ctnnb1, Msmo1, Stx16, Riox2, Pxmp2, Sec11c, Fbln1, Serpina10, Nmrk2,
Rbm8a, Nav1, Rab31, Nudt19, Mrpl24, Pla2g7, Itpr3, Wipi1, Grk2, Cpsf2, Mrps22, Irf2bpl, Mfsd6, Crtc2, Cbx3, Aldh1b1, Rhbdd1, Bin2, Mapk14, Smok2a, Nefm, Tmem168, Zfp384, Cd34, Lsmem1,
Ppp2r5c, Nrp2, Dctn6, Esf1, Emg1, Gadd45gip1, Tubgcp5, Mief2, Dffb, Dhrs11, Itpkb, Clcc1, Ppip5k2, Pcp4l1, Stat5b, Slc16a1, Xrcc6, Sirt1, Chchd10, Wdr11, Thumpd3, Pyroxd1, Stx2, Polr3c, Ifit3,
Lasp1, Plekho2, Ap1m1, Abcf3, Hsd17b11, Pmm1, Nacc1, Pofut1, Dnase2, Mpv17, Bcas2, Rps14, Tdrd3, Tfpi, Adamtsl4, Akt1s1, Plcg1, Ago3, Ctsz, Cog3, Zfyve9, Pabpn1, Rabep1, D3ZC89_RAT, Eif6,
Sub1, Tefm, Polr2a, Birc6, Pcdhgc3, Prpf38b, Fyb2, Snx12, Ahsa1, Hs1bp3, Hoxb5, Sec24c, E9PSU8_RAT, Ptcd3, Rhag, Fah, Scyl1, Snrpf, Bnip1, Tspan13, Tubgcp2, Cert1, Cd38, Hrg, Sfswap,
Sh3bp5, Lzic, Gmpr, Slc25a46, Sbk2, Abcb10, Fhod1, Tor3a, Cog7, Aimp2, D3ZME3_RAT, Zfp91, Sart1, Ubl5, Osgep, Apoh, Rab28, Srpk1, Gas7, Tmpo, Wls, Camk2b, Zfp830, Bcl9l, Golph3,
Uchl1, Retreg3, Sdf2, Ttc38, Or51ag1, Stx12, Slc15a2, Bcap31, Rcc1l, Tbc1d20, Hnmt, Ank2, Ar, Lcp1, Sema3c, Stim2, Igfals, Dock7, Etf1, Zfp629, Daam1, Srp9, Urgcp, Rin3, Macc1,
Cmklr1, Mrpl53, Fcer1g, Arhgef10l, Gbp4, Dpf2, Edem3, Fkbp7, Gimap7, Ankrd1, Mnda, Ranbp2, Adck5, Wbp1, Ncln, Dtx3l, Mrpl4, C5, Snrnp70, Xpo5, Supv3l1, Rbmxl1, Nedd1, Serpina4, Mrpl20,
ENSRNOP00000057378, Clu, Acot7, Sypl1, Cyfip1, Gnpda1, Supt5h, Ca3, Aox4, Cog4, Nadsyn1, Mapk9, Tcp11l1, Ahcyl2, Pgls, Rpn1, Papln, Psmb7, Rchy1, Gid8, Hexa, Gxylt1, Pxk, Fam185a, Nrp1,
Pura, Akt3, Mef2d, Cdh5, Rab9a, Atg2b, Ankrd44, Naa20, Ptgr3, Armh3, Pcm1, Tom1, Adipoq, Mypn, Scoc, Dnajc17, Emc3, Fitm1, Gstm4, Septin7, Rbms2, Tsr2, Ccser2, Fam219b, Mapk1ip1l,
2510039O18Rikl, Ash2l, Glrx, Miso1, mt-Nd3, Slc5a7, Cyp2d4, Slc43a1, Synrg, Gopc, Supt4h1, Bad, Uchl5, Idua, Prorsd1, Sco1, Taf9b, C2cd5, Bag2, Map6, Albfm1, Srek1, Pdzk1, Tmx1, Purg,
Kpna2, Dnajc19, Cnot10, Tnni3k, Vps37a, Fip1l1, Stag2, Zw10, Vnn1, Ppp1r13l, Eml3, Ppp1r9b, Polr3b, Metap2, Col6a1, Gmfb, Mmab, Sae1, Csde1, Trim55, Phykpl, Nle1, Nup88, Ppm1l, Mdc1,
Psat1, Slc35a1, Cap1, Pds5b, Gucy1a1, Hnrnpd, Mep1b, Mpc1, C7h19orf25, Ran, Epm2a, Rxrg, Plekhf2, Nit1, Asmtl, Castor2, Nmnat3, mt-Cytb, Irf2bp1, Igsf8, Ext2, Capn2, Trappc1, Cdc50a, Ppp3r1,
Shmt2, Tbl2, Spg21, Ccs, Ppp1r18, Nup37, Stambp, Ampd3, Smg7, Rtcb, Zeb1, Mtg2, Gatb, Elob, Abcb8, Atp6v1g2, Tmcc3, Mier1, Add1, Atp11b, Map1a, Smg8, Lrrc10, Sgcg, Hgfac,
Vps8, Rab3c, Napepld, Arhgef15, Dnajc16, Arfrp1, Snap29, Tfeb, B3glct, F12, Pcbd2, Ntn1, Ezr, Wdr13, Dad1, Phka2, Isoc1, Fars2, Pgpep1, Ubac1, Zfp292, B3gat3, Or52s1, Slc25a40, Psmb8,
Psen1, Golga4, Echdc1, Ube4a, Ifitm3, Prkab1, Fbln2, Skic8, Gsta6, Ifnl3, Pdpk1, Zc3h18, Corin, Ciapin1, Mterf2, Lhpp, Hdac2, Cnpy2, Coa5, Ccdc69, S100b, Nelfb, Tmem11, Khdc4, Apba1,
Atl2, Rhoc, Adar, Ptpn11, Ssbp2, Fis1, Ppfibp2, Pnpt1, Asb9, Timm29, Tmx3, Ednra, Sf3a2, Trappc4, Cask, Uba2, Mtif2, Nbeal2, Ppp1r12a, Ppp1ca, Exosc7, Sel1l, Cog1, Acss3, Tmem245,
LOC108352003-2, P4ha2, Septin6, Dcxr, Ralb, Trappc6a, Ipo11, Dnaaf5, Os9, Cav2, Tbca, Gamt, Polrmt, Mpp7, Mfn2, Gfus, Vps50, Ddx4, Apbb2, Atp5mc1, Bag1, Pfkfb2, Arhgef37, Mrpl54, Romo1,
Serpina6, Ttc36, Asb13, Apon, Tbce, Ehmt2, Spacdr, Hmgcs1, Renbp, Ssh1, Fam184a, Smc1a, Serpinb6a, Txlng, Ctbp1, Flad1, Parp12, M0R9U2_RAT, Pola1, Arhgap17, Ppp2r1b, Dgka, mt-Nd4, Sfxn5, Brpf3,
Farp2, Ubxn7, Me1, Guk1, Dock8, Agpat4, Naprt, Frmd5, Rragd, Ufc1, Msrb2, Atp6v1b2, Coro6, Nup43, Tpm3, Map2k4, Ehd3, Actg2, Eri3, Dnajc4, Stam2, Rnf213, LOC100911374, Cenpc, Tdrkh,
F1M3U4_RAT, Tlr3, Dnajc30, Myom3, Rnf14, Oas1a, Vkorc1l1, Cenpv, Ubl3, Sec62, Ddx42, Smpx, Rbm12, Sfnl1, Nck1, Casz1, Inpp1, Pef1, Mgam, Alox5, Asl, Commd2, Rap1gds1, Cav3, Pacsin3,
Selp, Arl8b, Fmr1, F1M8P6_RAT, Slc43a3, Aasdhppt, Thy1, Mapk12, Ranbp10, Vps39, Enpp1, Safb, Slc7a14, Naf1, Akr1a1, Atg13, Gosr1, F1MAS3_RAT, Rpl11, Rap1b, Dennd4c, Pex26, Akr1c3l1, Cntfr, Gpcpd1,
Arpin, Timm9, Xpot, Bloc1s3, Arfgef1, Stoml2, Ak6, Chchd4-ps1, Lrba, Neu1, Hnrnph3, C8a, Clec2g, Cndp2, Traf2, Emc7, Ttc33, Mrpl32, Smim5, Dync1li1, Utp4, Cfap263, Coa3, Toe1, Ptpn7,
Ap2m1, Zfp422, Usp28, Cfp, Trabd, Snta1, Apoc1, Vps13c, Nfu1, Hacd2, Btk, Limd1, Slc35f5, Akr1c12l1, Elmo1, Nat1, Ints9, Parvb, Eif3f, Mbnl2, Sp110, Ssb, Hp1bp3, Sbspon, Usp39,
Anks1a, Ica1, Psma5, Slc38a2, Rgcc, Dnajc13, Rxra, Samd10, Aifm2, Icam1, Ggt1, Cd47, Cops4, Epn3, Nfyb, Stk24, Gtf2a1, Dpysl5, Anxa7, Ms4a6bl1, Ppm1e, Aup1, Emcn, Mrpl33, Rab10,
Pdcd2l, Ctc1, Ybx3, Cyth1, Arhgap21, Cyba, Trafd1, Myo1b, Naxd, Nfkb1, Ddx3x, Pex7, Ercc2, Acot11, Grwd1, Rhog, Akap17a, Mea1, Mtx2, Pip4p1, Ppp1r21, Ddx39a, Myl4, Cux1, Gtf3c5,
Nherf2, Baz1b, Usp16, Apbb1, Sord, Serpinf1, D3ZQT0_RAT, Qdpr, Rab3ip, Asnsd1, Alg2, Rack1-2, Ntn4, Mix23, Cfhr1, Hmg20a, Dnajb2, Arnt, Nop58, Ep400, Nlrx1, Lclat1, Srms, Tmem88, Slc12a1,
Hip1, Wdr91, Lpcat3, Ptgis, Akr1b15, Cdh19, Tor1aip1, Sptlc2, Mettl9, Atp6ap2, Ntpcr, Alox5ap, Sms, Nrap, Mta2, Cenpe, Plcl2, Rimbp2, Timp3, Copb2, Gls2, Kank1, Crnkl1, Zfyve21, Ahsa2,
Atg4b, Igsf1, Plcxd3, Nudt4, Cyb561d2, Rab13, Acsl4, Prkdc, Tomm40, Ap3s1, Wnk2, Glrx2, Tex2, Cox8b, Nutf2, Tssc4, Mrpl12, Pofut4, Plp2, Ctdsp1, Nme3, Stmn1, Mef2a, Ppm1g, Cops5,
Kpna3, Anapc4, Psmd12, Tra2b, Rfx1, Gtpbp1, Ophn1, Il33, Ghitm, Srsf10, Fuca2, E9PTN6_RAT, Qrich1, Rpl17-2, Gabpb2, Elovl1, Tpr, Hmgb3-2, Mcrip1, D3Z874_RAT, Sdc3, Strn, Acss2, Nabp2, Prcp,
Fndc1, Opcml, Ccdc25, Eif4ebp1, Pkn3, Ganab, Ifit1bl, Yipf4, Fdft1, Ipo13, Nt5dc3, Top1mt, Tut7, Lamp2, Mgst1, Cd55, Mdp1, Pign, Mzt1, Cdc16, Comt, Nova2, Syvn1, Gdap2, Fbxo3,
Otulin, Fbxo6, H4f3, St13, Synm, Mrpl15, Pja2, Rangrf, Fbxl8, Btbd1, Emc8, Gla, Rpl23a-ps20, Psmd11, F1M5L5_RAT, Ptprg, Fgf13, Cars1, Top3b, Ptpa, Tomm6, Me2, Tspan18, Retsat, Sf3b3,
Thbs3, She, Ric1, Sap30bp, Higd1a, Map7d1, Vapb, Hycc1, Ncs1, Col6a6, Prorp, Rbms1, Pi4kb, Dynlrb1, Chit1, Rarres2, Ncbp3, Siae, Ptprk, Htatsf1, Nudt5, Grn, Gfra2, Rap2b, Csgalnact2,
Cnksr2, Ptp4a2, Gab1, Luc7l1, Terf2, Alkbh7, Nif3l1, Hacl2, Slc38a1, Pi4k2a, Fras1, Ube2g1, Ybey, Sardh, Erh, Mad2l1, Gpatch11, Vom1r38, Rap1gap2, Ppp2r2a, Timm8b, Mrpl40, Ube2h, Stard13, Nfkbia,
Serac1, Slc2a1, Cdk11b, Bcl10, Rbm5, Zmpste24, Ppp6r1, Bphl, Pcolce, Ssbp1, Rps6, Usp37, Capn1, Sptbn2, Smim13, Ubqln1, Ryr1, Eml4, C9h2orf69, Casp3, Dip2b, Trim47, Ten1, Abr, Zmynd8,
Psmd1, S100a10, Spry2, Eml1, Arfgap3, Arl2, Arhgap10, Krt222, Tnrc6b, Tnip1, D3ZU48_RAT, Mrps18b, Ankrd54, Mtfmt, Ube2n, Htra2, Fadd, Cadm4, Pik3r4, Cisd3, Aqp7, Necap1, Pabir2, Sparcl1, Vtn,
LOC100911110, Mtch1, Eif5b, Mien1, Tmem63b, Mipep, LOC100911750, Otub2, Myl7, Itch, Smg5, Cul4b, Cpsf6, Tmem42, Cox19, Evpl, Timm50, Avil, C1h11orf58, Taf15, C1qb, Snn, Gripap1, Pold1, Galk1,
Gimap4, Naa10, Dars2, Dtd2, Diablo, Hspb7, F1LXY6_RAT, Tbc1d9b, Scfd1, Rnf181, Elavl1, Pdk4, Abcd1, Mrpl52, Csnk1a1, Stxbp6, Vcan, Mrps7, Mrps23, Max, Sphk2, Bola3, Timm10b, Mospd2, Pomp,
F13a1, Snrpb2, Cul3, Dctn4, Dpysl3, Naa30, Casc3, Mlxip, Dbh, Ppbp, Oga, ENSRNOP00000041638, Mark1, Tuba8, Rac1, Mst1, Cul4a, Pop1, Tesc, Pabir1, Echdc3, Mtarc2, Magi1, Larp1, Srp68,
Kiaa0930, Numb, Tm9sf3, Hars1, Sf3b1, Micu2, Dock11, Bltp3b, Myh10, Ulk3, Sccpdh, Ggct, Sik3, Sbf2, Cdk5, LOC103690022, Snca, Mak16, Cox16, Cmc1, Plcl1, Tubal3, Cnot7, Srsf11, Rpl19,
Mtus1, Serpind1, Tmem143, Arpc1a, Niban1, Inpp5a, Ctif, Ift140, Mrpl45, Selenos, Pbx2, Cox4i2, Ctla2a, Cnot2, Csnk2a2, Rab3b, Tbx20, Piezo1, Syf2, Bcar1, Abcg3l3, Acsl6, Stambpl1, Mboat7, Rab5c,
Rfc4, Gimap9, Mtr, D2hgdh, D3ZZ08_RAT, Tanc2, Hdac5, Mkrn2, Tubgcp4, Carns1, Gfpt1, Mical2, Tmem65, Slc12a4, Tmem106b, Setd7, Ppp1r37, Uros, Tm9sf2, Icoslg, Smu1, Zc3hav1, Ndufaf3, Abca2, Cma1,
Tprg1l, Asf1a, Osbpl6, Gss, Papss1, Ndel1, Pld3, Ripk1, Tubb1, Cnpy3, Skap2, Cd300lg, Ghr, Slc25a21, Tjp2, Dnajc5, Ilrun, Ptrhd1, Eif2s2, Ccar1, Iqgap2, Arhgef18, Zfand1, Mars1, Ahcy,
Rmdn2, Trim25, Tarbp2, Igfbp4, Rbm38, Gmpr2, Rdh13, Arhgap24, Brap, Deptor, Tfam, Abl2, Dazap1, Coq2, Rictor, Man2a2, LOC102546963, Adprh, Gsr, Klhl41, Nae1, Sh3glb1, Lmtk2, Reep3, Dhrs13,
Nap1l1, Mrpl2, Skic3, Tjap1, Ddx17, Adcy5, Trmt61a, Clpb, Enah, Rai14, Flot1, Ldlrap1, Camk2g, Tyw1, Jmjd6, Nqo1, Zfyve1, Lrrc8c, Prkaa2, Cdc42ep1, Rpa2, Aif1, Ncbp2, Gcc1, Zfr,
Rab3d, Galnt10, Krt83, Mtfr2, Ehbp1, G4, Faap100, Snrpgl1, Mcts1, Gp9, F1M3X3_RAT, Tmem234, Hsd17b8, Dhcr24, Rps24l7, Cacna2d2, Mtg1, Vhl, Elp3, Dnah6, Gstm3, Ahctf1, F1LU03_RAT, Oxa1l, Golgb1,
Olfml3, Rps6kc1, Phc2, Nr2f2, Fxr1, Tm9sf1, Dnajc1, Bet1, Ctr9, Cfap46, Sh3gl2, Ubl7, Mpz, Slfn5, Adam9, Hsd17b12, Arvcf, Frg1, Abcb7, Smndc1, Fads6, Eif3c, Stx4, Clpp, Arid1b,
Mob4, Tmlhe, Gkap1, Ctnnbl1, Nf1, Thbs1, Hyou1, Slc25a26, Trappc8, Mtfr1l, Heg1, Malsu1, Tars2, Dpm1, Scp2, Clec1b, Smpdl3a, Get4, Cox7a1, Sirt4, Rabl3, Cenpf, Fkbp15, Kif16b, Patl1,
Mon1a, Eogt, Sdf4, Nes, Ccdc9, Sat2, Farp1, F10, Cdc73, Colec12, Anp32e, Ass1, Cd200, Hexb, Arfip2, Ppp2r2d, A0A0G2JVT8_RAT, Dab2ip, Rgs6, Psmd14, Rnf7, Vps29, M0R3X7_RAT, Nrgn, Pde7b,
Mep1a, Ppp4r4, Gsto1, Erlin2, Ints13, Prpf6, Cyld, Chrac1, Mmrn2, Plaat3, Dennd5b, Abcb5, Snapin, Alox12, Aebp1, U2surp, C8h15orf61, Scrib, Rufy3, M0RAR2_RAT, Fbp1, Dyrk1a, Vcpip1, Pld4, Tle5,
Acin1, Rftn2, Acad11, Epb41l2, Dgkd, Fcamr, Ppp1cb, Kptn, Pxdc1, Irf2bp2, Rnf123, Ube3c, Slc11a2, Hbe1, Hykk, Rab4a, Armcx3, Mtrf1l, Rplp1, LOC100910990-2, Clptm1l, Fam91a1, Tmed1, Sult1a1, Nfkbib,
Npc1, Spag7, Psmd4, Pacsin2, Hcn4, Lbp, Dffa, Pofut2, Clic3, Ppp1r10, Yipf3, Prkaa1, Ssrp1, Capzb, Clpx, Slc39a10, Ldhd, Mocs2, Fkbp1a, Ephb4, Src, Aars1, Dhx8, Akt2, Sri,
Rgma, Rars2, ENSRNOP00000048585, Nop16, Nrbp1, Exoc2, Cd5l, Trim63, Rab32, Arhgap26, Tpm4, Nucks1, Zfp330, Heatr5a, Cnn3, Dnttip2, Slc25a15, D4AE02_RAT, Xpr1, Cbr4, Chd4, Itfg2, Pex11b, Mrps21, Pir,
Poglut3, Smpdl3b, C5h1orf174, Mark3, Fmnl3, Hpcal1, Cyria, Nfatc2ip, Fam171a1, Commd7, Rfc2, Cfb-2, Niban2, Stau2, Gzmf, Myo1c, Mettl26, Atp11c, Ncoa1, Dr1, Scaf4, Ccm2, Dtymk, Dhrs7c, Alg5,
Proz, Aqp1, Dera, Cox11, Bri3bp, Trit1, Arfgap2, LOC102555453-2, Trmu, Get1, Tpbg, Specc1, Ptprs, Mecr, Tbc1d24, Bod1, Rabgap1l, Gnal, Luc7l3, Tbc1d15, Klhdc7a, Hmgn5, Rpl5, Ctdspl2, Cnpy4,
Mbd2, Dync2i2, Mmgt1, Rfc3, Sgcd, Adh4, Ces1a, Col5a2, S100a13, Pde4d, Wdfy1, Pacc1, Abcc1, Pigo, Tmem223, Golga2, Snrnp40, Lgr6, Rps6ka1, Psmb10, Cnot4, Cobl, Fam241b-ps1, Smcr8, Vamp2,
Tmod2, Znrf2, Mcmbp, Cetn1, Kcnj3, Dcp1a, Stxbp3, Pgghg, Pla2g4b, Myct1, Drg1, Chuk, Arih1, Cdh2, Ptgr1, Scrn2, Trim16, Nde1, Ilk, Tars1, Acyp2, Suox, Chrm2, Tars3, Vwa5a-2,
Rragc, Smap1, Serpinb8, Dock1, Lsamp, Vps45, Clic2, Snx18, Rnpep, Dennd1b, Pik3c2a, Pde5a, Cpsf4, Bet1l, HVR01_RAT, ENSRNOP00000057113, Usp8, Gstm1, Wdr81, Myo9b, Eef2k, Hnrnpdl, Psmb6, Cbr3, Mbl2,
Poglut1, Olfml1, Sec24a, A3galt2, A0A096MK99_RAT, Mfap4, Syn1, Wdr44, Arf5, Prrx1, Dek, Glod4, Wipf3, Cant1, Slc25a32, Ppm1f, Pitpnm1, Mrpl13, Top3a, Vwa1, Mesd, Atp8a1, Bltp2, Glyat, Paip2,
F1LU15_RAT, Hectd3, Bcam, Sap18-ps1, Xpnpep2, Ints4, Gatc, Cd99, Nol7, Eif3a, Ncam1, Dhtkd1, Uba6, Sdhaf2, Rbbp4, Cnbp, Rcc1, Nap1l5, Lsm14b, Dmxl1, Rpl39, Nmral1, Xrcc4, Actr2, Bola1,
Gpx6, Washc4, Dsg2, Ddr1, Camk1, Fgd5, Brpf1, Zftraf1, Gsta2, Cby2, Mib1, F1LZ11_RAT, Erc2, Phf5a, Mri1, Arf6, Tsc1, Golt1b, Rbm42, Ubap1, Rangap1, Sf3b2, Ireb2, A0A0G2JY98_RAT, Cbr1,
Wdr5, Lrp1, Itsn1, Ccdc91, N4bp1, Frmd4b, Mapkapk2, Fbxl20, Cobll1, Akap1, Coa4, Cpsf1, Prss1, Tfb2m, Mfge8, Ddhd2, Eef1e1, Gbf1, Sil1, Ppp6r3, Snx27, Acyp1, Vwa7, 2700097O09Rikl, Myd88,
Mcpt1l1, Mad1l1, Ndufb2, Acadsb, Smarcc2, Zzef1, Slc1a3, Ciao2a, Nhlrc2, Mthfd1l, Ankhd1, Senp8, Crybb1, Gnl3l, Prpf19, Arhgap1, Hebp2, Nomo1, Rbpms2, Ccpg1, Vps13d, Fcnb, Gapvd1, Tatdn1, Pacsin1,
Jam2, Ppic, Rbfox2, Ccndbp1, Uba3, Mcm10, Sun2, P3h3, Mief1, Chmp2a, Tubb2a, Yars2, Spart, LOC100912416, Atp7a, Lnpk, Mgme1, Szrd1, Egfr, Ddx1, Wdtc1, Tor1aip2, mt-Atp6, Rps11, Perm1,
Ncstn, Mybbp1a, Atg7, Cttnbp2nl, Vkorc1, Nme6, Smyd4, Gpc6, Ccdc9b, Selenon, Pkp4, Ythdf3, Stard10, Uggt1, Paf1, Rimoc1, Npr2, Fasn, Immp1l, Cbx1, Ahcyl1, Champ1, C18h18orf32, Pbrm1, Virma,
Pkn2, Mapre3, Med29, Mbl1, Arsb, Igf2r, Pisd, Ap3m1, Katnb1, Papola, Cdk6, Or14j5, Gemin5, Bax, Mug2, Prkd1, Arhgdib, Fermt3, Cnrip1, Rbbp9, Pak4, Mrpl18, Cul5, Vps13a, Pcsk6,
H6pd, Prkd2, Trmt10c, Sec61b, Daglb, Rbm14, Rhot1, Nfib, Txlnb, Aimp1, Ddhd1, Psma7, Txndc17, Thoc7, Nudt15, Eloa, Ppp5c, Rell1, Rab3il1, Hm13, Rhoq, C1h19orf12, Epm2aip1, Tmco4, Coro1c,
Notch1, Samhd1, Slc38a3, Mzt2, Myo10, Pcbp4, Hemk2, Hgh1, Tfip11, Pcnt, Abcf1, Gtpbp6, Grhpr, Atp9a, Bicd1, Mettl15, Rnf207, Vti1a, Nudcd1, Pam16, Kalrn, Map1b, Sema7a, Commd5, Lmcd1,
Rfk, Rftn1, Mtdh, Zyg11b, Spryd7, Osbpl2, Vps51, LOC100910934, D3ZFF8_RAT, Lemd2, Srpra, Cdan1, Srr, Slc39a14, Slc1a4, Arfgef2, Txndc12, Uri1, Npc2, Nckap1l, Add2, Pcna, Ankrd50, Tut1, Gsn,
Dpp4, Pard3b, Ppat, Sec63, Ap4e1, Pam, Tmx4, Nhlrc3, Ube2o, Enpep, Amt, Rras2, Sidt2, Mtmr9, Cpn2, C2cd2l, Cep43, Focad, Arl1, Poldip3, Snx5, Fmnl1, Adam17, Fubp3, S100a4,
Trim54, Get3, Dnajb6, Hsph1, Grk4, Ckap4, Cse1l, Actr10, Ube3a, Slc16a10, Nbeal1, Heatr6, Cox17, Exoc6, Rpl28, Tmed5, Kif1c, Hspb3, Eef1akmt2, Lancl1, Cyp4a2, Atxn2l, LOC103689956, Lpar1, Srp19,
Esam, Mcm2, Ap4m1, Hook1, Rbms3, Scn7a, Nudt13, Wac, Pdxk, Cdk14, Clec11a, Pafah2, Tgoln2, Zfp24, Arf3, Arhgef12, F2, Tbl1x, M0R6W5_RAT, Chmp3, Ankrd46, Mrpl30, Ago2, Cpne7, Mlf1,
Cyp4v3, Mogs, Shc1, Nr3c1, Tia1, Nubp2, Hyal2, Apeh, Xdh, L1cam, Uba52, Dbndd2, Palm2akap2, Slc44a1, Alg14, Igh-6, Crabp2, Rab27a, Ripor1, Acox1, Cend1, Mast4, Dhrs7b, Pde1a, Atg12,
Mmrn1, Rogdi, Iqsec1, Gca, Ccdc85a, Tbck, Snx17, Tpmt, Rrm2b, Rpap3, Ccdc43, Dhx38, Ppie, Pa2g4, Prcc, Wdr37, Oxnad1, Thbd, Sec22b, Bysl, Emc2, Nt5c3a, Enpp4, Gnai3, Diaph2,
Prmt5, Ppp4r3a, Rere, Trio, Ccn2, Fdx1, Htatip2, Pdk3, Mrto4, Ca14, Trappc12, Cep170b, Map2k2, Pstpip1, As3mt, Thoc5, Ptgfr, Tubb2b, Ptpn3, Hacl1, Jpt1, Atp6v1a, Tacc1, Ppp1r1a, Nrm,
Pfdn6, Lrrfip2, Dcaf13, Ublcp1, Patj, Atpsckmt, Uck1, Glrx3, Plg, Ralgapb, Ccdc97, Slc6a4, Ncald, Abcc4, Caprin1, Armcx2, Apoc2, Bkgd, C1h15orf40, C8g, Nup188, Il6st, Wfdc1, Bop1, Rpp25l,
G3bp1, Xrcc1, Slc44a2, Mroh1, Tmed8, Tmbim6, Myg1, Taco1, Hmgn2, F1M9V3_RAT, Srrm2, Plekhm2, Rab3gap2, Ppfibp1, Entpd1, Psmc1, Igfbp3, Tubb3, Dcaf11, Ttl, Gclc, Nub1, Dnm2, Akr7a3, F13b,
Pcsk1n, Gmfg, Sulf2, Atp6v1h, Ywhab, Rab8a, Hbq1b, Xirp1, Extl3, Snrpe, Commd9, Mpdu1, Twnk, Spock2, Lims2, Ddx41, A0A0G2JX36_RAT, Zhx2, Cfd, Cuta, Ctsa, Sacm1l, Rheb, Gstz1, Hopx,
Gtf2b, Entrep1, Inpp5k, Lipt2, Nudt1, Timm10, Smoc1, Ankrd13a, Bag6, Zc3h14, Fubp1, Alkbh3, Megf11, Rps6ka4, Herc3, Pdzd8, Kcmf1, Trappc11, Crym, Vps4a, Timm23, Rnasel, Sf3a3, Ctdp1, Myef2,
Naa40, Gphra, Ktn1, Cdh16, Snrpd3, Nln, Ryr3, Nudt18, Slc2a3, Mrps5, Snx13, Creg1, Gnb3, Brd4, Gmppa, Map3k20, Tgfb1i1, Galt, Islr, Capn7, Josd2, Kmt2d, Ccz1, Cisd2, Fnbp4,
Alox15, Micall1, Tmem33, Gnl3, Wdfy2, Mms19, Arap1, Ano10, Prkar2b, Mpp2, Tgfbrap1, Np4, Lrch4, Septin9, Fstl1, Ermp1, Nudt12, Wnk1, Mvp, Hnrnpl, Herc1, Mrpl55, Gpx7, Echdc2, Klhl13,
Kitlg, Noxred1, Rdh14, Ripor2, Dnajb1, Nt5c2, Arl8a, Cox14, Rpn2, Naa25, Csad, Dennd4b, Cab39, Ldaf1, Plp1, Csnk2b, P3h1, Dync1i2, Ikbkb, Ddx5, Camsap2, Rpl37a-ps1, Gipc1, Usp7, Mapda,
Atp6ap1, Ddx6, Cdh1, Triap1, Carnmt1, Mvd, Palm, Enoph1, Tfrc, Bub3, Zdhhc3, Eif3m, Pdlim4, Ntaq1, Mgmt, Cpne2, Ufl1, Pcnp, Sra1, Vasp, Pdxkl1, Hebp1, Usp46, Ddx28, Hnrnpm,
Stxbp1, Ablim3, U2af1, Sod3, Zdhhc13, Setx, Spcs3, Sp3, Ddx47, Filip1, Camta2, Coq7, Atrn, Tnpo3, Tbcc, Atp13a1, Orai1, Hmgn1, Rps27l, Syn2, Sfxn1, Ogdhl, St3gal6, Chp1, Nhlrc1,
Jmjd8, Ephx1, Pvr, Tmem70, Cbl, Shisa4, Kctd10, Ddx20, Chchd5, Plac9, Osbpl1a, Tbc1d23, Psme3, Plin2, Plxnb2, Pi16, Psmb3, Taok1, Wdr12, Cnot12, Phip, Sgpp1, Ubxn6, Hnrnpa3, Mdk,
Ctps2, Ddah2, Timp2, Mtrf1, Gipc2, Usp40, Ccny, Tmem59, Fn3k, Fads2, Tma7, Fyn, Praf2, Nkap, Atp2b4, Rab18, Ints5, M0RBD5_RAT, Ecpas, Mapt, Vps41, P4htm, Serpine2, Slc4a3, A0A0G2K5D3_RAT,
Fut8, Nat2, Xrcc5, Tmem192, Mtif3, Pros1, Wdr7, Ykt6, Gnpat, Jak1, Pole3, Nherf1, Clic1, Wdr20, Dnajc2, Rab3gap1, Rps6ka5, Rab5b, Rfc1, Krt28, Fam107b, Ccdc124, Usp13, Trmt2a, Eif4g1,
Cd226, Acot3, Scaf1, rCG_42402, Hgs, Pold2, Kifap3, Aamp, Homer3, Pdlim3, Washc1, Morf4l1, C1galt1c1, Lamtor2, Trmt112, Epn2, Ss18l1, Hpd, Irf3, Eif4g3, Gars1, Sf1, Dhfr, Prmt9, Sgce,
Mical1, Acbd6, Nipbl, Agpat1, Gde1, Spast, Ddx23, Pcmtd1, Gria3, C1qtnf9, C7, Baiap2, Slc6a2, Lnpep-2, 1700009N14Rikl, Hnrnpab, Them4, Csrp1, Hnrnpul2, Prpf18, Dhx36, mt-Atp8, Srpk3, Ppp4c, S100a16,
Cog2, Dtna, Fig4, Mrps27, Agt, Ubr2, Zmiz1, Mars2-2, Exosc6, Dtnbp1, Cnnm4, Susd2, Aagab, Pitpna, Dhx32, Leo1, Nt5e, Axl, Metap1d, Eif3b, Lmod2, Pcmtd2, Twsg1, Akap6, Hddc3,
Mfsd1, Trmt1l, Dph1, Inppl1, Mapk3, Prex1, Babam1, Ndufa3, Add3, Rala, Pspc1, Nkiras2, Frmd8, F5, Slc25a10, Pacs1, Ndrg4, Gabpb1, Dcps, Spats2l, Gspt1, Atp1b4, Trim7, Gusb, Cep85,
Mtmr12, Mapk15, Scamp2, Sar1b, Parp9, Aven, Slc27a1, Supt6h, Adprs, Itga6, Mtres1, Psmb2, Cul1, Rab35, Dcn, Ntmt1, Mocs1, Rtca, Atp1a4, Hdgfl3, Eps15l1, Polr3d, Smdt1, Marchf5, Plcb3,
Macf1, Ptprc, Ppp1r14a, Sumf2, Actn1, Ptms, Tagln, Snx7, Kars1, Cers4, Igsf3, Luc7l2, Mims2, Rnpepl1, Col1a2, Itih2, Vps52, Txnl4a, Nufip2, Vbp1, Cdh11, Ctsf, Nxf1, Vps11, Mcm3ap,
Popdc2, Grsf1, Ttc4, M0R3M3_RAT, F1M3Y3_RAT, Rbm10, Pter, Itih3, Mideas, Kcnip2, Man1a1, Txnrd1, Cfap53, Psma4, Atp6v1f, Pm20d2, Ro60, Chpt1, Rab43, Reep1, Lmf2, Lrrc46, Anapc7, Abcg2, Pars2,
Cdc42, Pex5, Pip4p2, Tcn2, Ubr5, Bnip3l, Smad2, Maob, Nrf1, Mettl22, Peak1, Rap1gap, Hax1, Pald1, Cdc23, Art3, Prkcd, Ubl4a, Dock9, Hgd, RT1-CE10, Lin7c, Ptk2, Bacc1, Dcaf7,
Rps15, Slc25a23, Arhgap18, Eif3i, Hip1r, Qtrt2, Mrpl27, Oxsm, Rims1, Son, Obsl1, Strip1, Ppp1cc, Mrpl43, Ruvbl1, Gypc, Prmt3, Mrpl44, Fsd2, Tap1, Cyp27a1, Gas6, Gbp7, Wapl, Cfh,
Lsm6, Atl3, Fntb, Pik3ip1, Eif3el1, Tmcc1, Exoc8, Sipa1l2, Flcn, Pdcd4, Angptl2, Asb6, Apol7bl1, Eif1, Cfhr4, Rptor, Pcif1, Kank2, Gorab, Dhx9, Hscb, Slc25a24, Abcd3, Lrg1, Cd44,
Amfr, Osbpl5, Gga2, Mrpl23, Gon7, Arhgap35, Dmtn, Dennd10, Sestd1, Plod1, Ecsit, Ugdh, E4f1, Tmsb10-ps6, Cyp4f5, Sh3d19, Rbpms, Ube2r2, Evi5l, Dis3, Vasn, Acat2l1, Kcnj8, Pet100, Col4a5,
Lcmt1, Tep1, Dpep2, Pdzd2, Yme1l1, Smpd4, Usf2, Stat3, Ptbp3, Gpt, Erg, Ranbp3, Ghdc, Acad8, Psen2, Tcf4, Ints6, Akr1e2, Chchd6, Smarce1, Ccl9, Hras, Cirbp, Krt19, Prob1,
Gab2, Cmas, Bud31, F1LUV3_RAT, Nudt21, Alas1, Ubp1, Tapt1, Kdm8, Chordc1, Crbn, Qprt, Mmel1, Taldo1, ENSRNOP00000051312, Galnt1, Fahd1, Phgdh, Sorbs1, Pdcl, Pik3c2b, Sptlc1, Map3k2, Pik3ca, Fbxo30,
Phyhd1, Cers5, Fmo3, Cacnb3, Psma2, Fry, Mrpl47, Dnajb4, Mrps11, Manba, Mrm3, Mgat2, Tbcel, Mrpl39, Pex10, Prtfdc1, Eps8, Tbcd, Rufy2, Rnmt, Arhgef40, Mtap, Trmt11, Cpn1, Lcat,
Gmds, Cds2, Mtmr3, Tmem109, Ints12, Bag3, Lrrc59, Limch1, Synpo2l, Mrps6, LOC102555377, Larp7, Emd, Rrm1, Emc6, Slc37a4, Tubgcp3, Trappc2l, Gclm, Ube2l3, Apc, Actr1a, Med12, Fbxw2, Wdr82,
Zpr1, Elp5, Itga2, Mocs3, Aspscr1, Icmt, Snx4, Plxna4, Ankzf1, Pitpnb, Slc12a7, Swap70, Dyrk1b, Pdp1, Vps16, Ensa, Rbbp5, Lipt1, Otud6b, Dpp3, Cr1l, Vipas39, Fkbp3, Ccr1, Rpusd4,
Dapk2, Lin28b, Ptpn12, Arsl, Pagr1, D3ZSF9_RAT, Pbxip1, Arpc2, Eef1akmt1, Ift27, Psma1, Brk1, Amph, Vps36, Serpinh1, Slc22a18, Rcc2, Slc25a27, Prkacb, Tcaim, Rnf170, Klhl22, Ttc19, Prpf38a, Sumo3,
Pcyox1l, Ucp3, Agrn, Ttc7b, Ncoa2, Hnrnpf, Asrgl1, Prmt1, Prrc1, Smarcd2, Cap2, Fxn, Tppp, Lrrc47, Eif2a, Ube2b, Exosc3, Pfkp, Mrpl58, F1LTY5_RAT, Gar1, Impact, Cdk2ap1, C1s, Slc9a9,
Exoc7, Abcc3, Aox1, Ctps1, Csn1s1, Agfg1, Ubr7, Azgp1, Bcap29, Umps, Rad23b, Wwtr1, Fbxw5, Tax1bp3, Gnb5, Ppm1a, Crls1, B4galt1, Pex3, Rab34, Rnf8, Gns, Proc, Ube2z, Lrrc32,
Akap10, Srp54a, Lyrm7, Smarca4, Phyhip, Pafah1b3, Exd2, Vps33b, Myl1, Ivns1abp, Ctnnd1, Glmn, Mindy1, Tha1, Cog5, Tti2, Uso1, Cttn-2, Wfs1, Apex1, Arhgef1, Ppil2, Ccdc47, Cmpk1, Commd3,
Pfdn1, Hcfc1, Spns1, Nab1, Pank1, Them7, Hnrnpa1, Mx2, Acox3, Arl6, D3ZAS1_RAT, Trip10, Itfg1, Fcsk, Thrap3, Arhgap12, Cxhxorf38, Nudt16, Rps13, Tmem182, Clybl, Efemp1, Tsc22d1, Trim28, Shank3,
Rps23, Nudt9, Ogn-2, Polr2j, Cd48, Casp7, Ifngr1, Igfbp5, Stoml1, Sec61a2, Stk4, Tmem161a, Sirt3, C1r, Ppp3ca, Dkk3, Hmbs, Poglut2, Hmox2, Dpep1, Ndufc1, Dusp23, Cdkn2c, Eif2b2, Sdc2,
Thbs4, Gba1, Tax1bp1, Gdpd1, Ppp6c, Oplah, rCG_21066, Mib2, Mtmr6, Aldob, Tatdn3, Timm17a, Lyar, Sh3bgrl, Zfand2b, Mtss1, Dctn1, Fitm2, Slc18a2, Yy1, Mrpl49, Synpo, Nucb2, Ccnk, Csnk1e,
Thada, Mre11, Slc4a4, Hid1, Pex6, Cyp2t1, LOC687780-2, D3ZBB2_RAT, Fbxo22, Ube2a, Plbd1, mt-Co1, Zfp638, Scfd2, Fcgrt, Plod2, U2af2, Mpdz, Tmem201, Pde4a, Plpp7, Lacc1, Rcn1, Strbp, Mios,
C13h1orf116, Slit3, Wdfy3, Mup4, Mkln1, Nsun2, Afmid, Dus3l, Isoc2a, Itm2c, Sdhc, Rbm27, Tp53i3, Plekha1, Fndc5, Pptc7, Cradd, Pex19, Tomm70, Gna12, Gp1ba, Rufy1, Abcc8, Nol9, Stat6,
Ube3b, Osgepl1, Picalm, Agtrap, Nmd3, Serpinb1a, Prkce, Prodh1, St3gal5, Rock2, Ina, Derl1, Pigt, Chmp2b, Tsn, Lrrc14b, Acp2, Nsf, Ptgfrn, Abcf2, Sgcb, Mettl14, Tecrl, Alpk2, M0RA79_RAT,
Ptdss1, Psmg3, Dbnl, Gulp1, Inpp5d, Mrps2, Vps37c, Prrc2b, Mrps35, Dmac2, Hexim1, LOC100911363, Zc3h7b, Ntsr1, Efemp2, S100a1, Uqcr11, Fnbp1, Septin11, Dmpk, Agpat2, Eif1ax, Gpihbp1, Cotl1, Hnrnph2,
Herpud1, Nudt7, Ppp4r1, Prrc2a, Myh3, Furin, Prss3, Iah1, Srsf2, Mcu, Eloc, Rpl10, Cops8, Slc3a1, Nod1, Naa16, Klhl40, Ubap2l, Arrb1, Coa7, Cggbp1, Dhrs3, Apol11a, Plod3, Isyna1,
Myzap, Eno2, Washc5, Exoc1, Ndrg1, Rcsd1, Mrpl14, Inpp4b, Pdpr, Serping1, Armc9, Timm8a1, Npr3, Lgalsl, Sgf29, Jchain, Fbxl4, Adrm1, Ythdc1, Ncor1, Morc2, Smpd2, Mx1, Ash1l, Rabgap1,
Igf1r, Nfkb2, Stx8, Ccdc127, Cadps, Ddx3y, Memo1, Ces1d, Sema4d, Pde12, Ubr3, Rps17l3, Puf60, Ppp1r14c, Creb1, Crmp1, Raph1, Evl, Vat1, Tbc1d13, Abcb9, Ube2q1, Ebf3, M0R4X3_RAT, Arf2,
Crppa, Cdk4, Fech, Slco3a1, Dgkh, Erlec1, Nolc1, Ppfia1, Mlec, Nipsnap1, Mrps10, Nudt8, Grb10, Txn2, Kcnj5, Copg2, Alpk3, Bak1, Phldb1, Impdh2, Mettl5, Vps26a, Hnrnpa0, Trim32, Arhgap31,
Pnpla8, Rdh11, G3bp2, Ranbp6, Tmub1, Psmg1, Mtx1, Crybg3, Gtf2f1, Snrpd1, Ptbp1, Srsf3, Esyt2, Fxr2, Mrps18c, Unc45a, Trim23, Ahnak2, Slc6a17, Dap, Raly, Nedd4l, Kif5c, M0RBP7_RAT, Slc39a13,
Eif2s1, Tjp1, Sh2d3c, Slc4a7, Zfyve16, Ehbp1l1, Ptpn2, Kng1, Ddr2, Asah1, Dnajc9, Clip1, Scamp1, Antkmt, Sumo2, Lypla1, Fgfr1op2, Irak1, Slc20a2, Rhot2, Thg1l, Cfhr2, Slain2, Msra, Ankfy1,
Atg5, F1LYI5_RAT, Epdr1, Cops2, Cops7a, Sash1, Trim21, Dcaf6, Inhca, C1qc, Nrdc, Agxt2, Tdp1, Trex1, Ifi47, Creld2, Rabac1, Cpb2, Mgll, Qrsl1, Marcks, Arhgef10, Pyroxd2, Hagh, Dhrs1,
Rnd3, Mprip, Edc4, Ergic3, Arl15, Cacng6, Mydgf, Dstyk, Tgfbr2, Psmb4, Fez2, Cth, Gmps, Tmem161b, Lsm12, Prkra, Lsm4, Znf768, Mtpap, Mia3, Phf11, Itpr2, Pglyrp2, Wasl, Ddx46,
Tex10, Bod1l1, Tmem139, Selenok, Rtn3, Sos1, Pfdn2, Cmc2, Bloc1s4, Cog6, Pdxp, Ttc9, Rps6ka3, Ctsh, Appl2, Pdcd6ip, Acsl3, Napb, Ace2, Slc7a13, Mrps28, Cops9, Mrpl3, Ndufv3, Cdc40,
Gsta4, Nbas, Cacnb2, Septin1, Mlip, Galnt2, Clta, Dnajb5, Pck2, Dnaja3, C2, Dao, Fxyd1, Nos1ap, Sirt2, Fgf1, Ly6g6f, Ppih, Ube2e3, Ewsr1, Cpd, Eif3d, Setd6, Dusp19, Mrrf,
Rbm3, Calu, Prps1l3, Rbm33, Eif4e, D3ZDY6_RAT, Abi3bp, Cers2, Angel2, F9, Sptbn4, Nos3, Nhsl1, Tcof1, Abat, Fyttd1, Angpt1, Kif13b, Cebpzos, Smarca5, Nek9, Uqcc1, Fkbp8, Gtpbp10, Sugt1,
Itgb1bp2, Apoc3, Commd4, Wdr48, Uimc1, Rhod, Tceal5, Serpinb9, Ccdc150, Rbbp6, Atp11a, Pik3ap1, Dip2a, Atm, Gabarapl1, Eif4ebp2, Tmem9b, Wdr45, Tcea3, Ikbip, Nagk, Pi4ka, Tmem263, Aldh1a7, Isg15,
Agk, Osbp, Yod1, Stk3, Pole4, Tsc22d2, Abca9, Slc35f6, Kidins220, Lsp1, Gfm2, Rpl18a, Klc4, Myh14, Flii, Pals1, Snf8, Rpap1, Tubg1, Psmd5, Hmga1, Csdc2, Arhgap6, Adam19, Eif3k,
Sars1, Ankrd28, Golim4, Pdcd11, Endod1, Slc2a13, Atp7b, Fnbp1l, Hpcal4, Urah, G6pd, Dohh, H2bc27, Xab2, LOC108348326, Matr3, Dnajb12, Mtfp1, Rpl36a, Cstb, Thoc6, Gnb2, Ago1, Khk, Ppp4r2,
Zfp207, Kank3, Tmed2, Ppa1, Eif2ak2, Phaf1, Dnajc28, Pex16, Lipa, Fyb1, Usp10, Fdx2, Eipr1, Vamp4, Jam3, Ctcf, Fbxo38, Fastk, Dimt1, Cfdp1, Polr2d, Caskin2, Il11ra1, Gorasp2, Atp2b3,
Mettl16, Stk11, Bzw1, Alg13, Itga5, Ifit2, Nosip, Art1, Pknox2, Dach2, Pde2a, Arhgap23, Mcrip2, Jund, Akap8, Cntnap1, Dnajb11, Itga9, Glrx5, Ahdc1, Gtf2a2, Cdkn2aip, Polr2g, Crtc1, Mlkl,
Trim5, Pgam5, Parn, Myot, Col1a1, Psmb5, Ilf3, Psmg2, Itm2b, Dnajc7, Dchs1, Pcbd1, Esrra, Gatad2a, Ptdss2, Nmt2, Cdc42bpb, Tdrd7, Ccdc167, Zc3h7a, Nrcam, Sec31b, Atxn1l, Tcf25, Unc13d

Identifier: BTO:0001629
Parent terms: part of heart ventricle
